Disease: cataract 20 multiple types
Species: Homo sapiens
Database: Rat Genome Database disease ontology annotations
Description: A cataract that has material basis in heterozygous mutation in the CRYGS gene on chromosome 3q27.
Identifier: DOID:0110240
Synonyms: CTRCT20
Parent terms: is a autosomal dominant disease; is a cataract
Evidence codes: IAGP association of genotype and phenotype; ISS sequence or structural similarity

Genes annotated directly (2):
- CRYGS (crystallin gamma S): IAGP from ClinVar; IAGP from OMIM; IAGP from ClinVar PMID:16141006; 5 more
- GFER (growth factor, augmenter of liver regeneration): IAGP from ClinVar PMID:28492532
